Organism: Homo sapiens
Source: Probes & Drugs

Targets (19):
- PSMA1 (proteasome 20S subunit alpha 1): biochemical pActivity 6.45
- PSMA2 (proteasome 20S subunit alpha 2): biochemical pActivity 6.45
- PSMA3 (proteasome 20S subunit alpha 3): biochemical pActivity 6.45
- PSMA4 (proteasome 20S subunit alpha 4): biochemical pActivity 6.45
- PSMA5 (proteasome 20S subunit alpha 5): biochemical pActivity 6.45
- PSMA6 (proteasome 20S subunit alpha 6): biochemical pActivity 6.45
- PSMA7 (proteasome 20S subunit alpha 7): biochemical pActivity 6.45
- PSMA8 (proteasome 20S subunit alpha 8): biochemical pActivity 6.45
- PSMB1 (proteasome 20S subunit beta 1): biochemical pActivity 6.45
- PSMB10 (proteasome 20S subunit beta 10): biochemical pActivity 6.45
- PSMB11 (proteasome subunit beta 11): biochemical pActivity 6.45
- PSMB2 (proteasome 20S subunit beta 2): biochemical pActivity 6.45
- PSMB3 (proteasome 20S subunit beta 3): biochemical pActivity 6.45
- PSMB4 (proteasome 20S subunit beta 4): biochemical pActivity 6.45
- PSMB5 (proteasome 20S subunit beta 5): biochemical pActivity 6.45
- PSMB6 (proteasome 20S subunit beta 6): biochemical pActivity 6.45
- PSMB7 (proteasome 20S subunit beta 7): biochemical pActivity 6.45
- PSMB8 (proteasome 20S subunit beta 8): biochemical pActivity 6.45
- PSMB9 (proteasome 20S subunit beta 9): biochemical pActivity 6.45

Compound: PD169462
